# regulation of endodermal cell fate specification

Organism: Homo sapiens
Source: Gene Ontology annotations
Aspect: biological process
Evidence codes: IDA direct assay

Any process that mediates the specification of a cell into an endoderm cell.

Genes annotated directly (1):
- DKK1 (dickkopf Wnt signaling pathway inhibitor 1): involved in, IDA PMID:20559569

Further genes annotated to more specific terms (1):
- MESP1 (mesoderm posterior bHLH transcription factor 1)

Identifier: GO:0042663
Synonyms: regulation of endoderm cell fate specification
Parent terms: is a regulation of cell fate specification; is a regulation of endodermal cell differentiation
Regulates: regulates endodermal cell fate specification
Child terms with annotated genes: negative regulation of endodermal cell fate specification (1)
